Organism: Homo sapiens
Source: Enrichr library GeneSigDB
Set type: gene signatures transcribed from tables of published papers
Resource: https://pubmed.ncbi.nlm.nih.gov/22110038/

Genes (23):
CD5, CD83, CIITA, DAPK1, EVI2B, GAPDH, GRN, GZMK, ILF2, IRF1, LCP1, LRG_16, MVP, MYH11, PAX5, PBX1, PIM1, PTPN7, RGS1, RGS2, TCF7, THPO, YWHAZ

Set: 12472567-Table3
Study: PMID:12472567
